epidermal growth factor receptor signaling pathway
Homo sapiens, Harmonizome dataset GO Biological Process Annotations 2025

A series of molecular signals initiated by binding of a ligand to the tyrosine kinase receptor EGFR (ERBB1) on the surface of a cell. The pathway ends with regulation of a downstream cellular process, e.g. transcription. (Gene Ontology, GO_0007173)

Link: http://amigo.geneontology.org/amigo/term/GO:0007173
Set type: biological process
Association: gene-biological process associations from curated gene annotations
Measurement: association by literature curation

Genes (50):
ABL1 ABL2 ADAM17 AKT1 AREG BCAR1 BCAR3 BRAF BTC CRIPTO3 CTNNB1 EFEMP1 EGF EGFR EPGN ERBB2 ERBB3 ERBB4 ERBIN EREG GAREM1 GRB2 GRB7 HBEGF HDAC6
IQGAP1 KIF16B MAPK1 MAPK3 NCK2 PDPK1 PIGR PIGU PIK3C2A PIK3CA PLCE1 PLCG1 PTK2 PTK2B PTPN11 REPS2 SACK1A SHC1 SHC3 SLC30A10 SOS1 SOX9 SRC TGFA VIL1
